Organism: Homo sapiens
Source: MSigDB 2026.2.Hs, KEGG legacy pathways

Members (70):
AKT1, AKT2, AKT3, ARAF, ARNT, ARNT2, BRAF, CDC42, CREBBP, CRK, CRKL, CUL2, EGLN1, EGLN2, EGLN3, ELOB, ELOC, EP300, EPAS1, ETS1, FH, FLCN, GAB1, GRB2, HGF,
HIF1A, HRAS, JUN, KRAS, MAP2K1, MAP2K2, MAPK1, MAPK3, MET, NRAS, PAK1, PAK2, PAK3, PAK4, PAK5, PAK6, PDGFB, PGF, PIK3CA, PIK3CB, PIK3CD, PIK3CG, PIK3R1, PIK3R2, PIK3R3,
PIK3R5, PTPN11, RAC1, RAF1, RAP1A, RAP1B, RAPGEF1, RBX1, SLC2A1, SOS1, SOS2, TGFA, TGFB1, TGFB2, TGFB3, VEGFA, VEGFB, VEGFC, VEGFD, VHL

Gene set: KEGG_RENAL_CELL_CARCINOMA
Renal cell carcinoma. Renal cell carcinoma (RCC) is a heterogenous term comprising a group of neoplasms of renal origin. There are 4 major histologic subtypes of RCC: conventional (clear cell RCC, 75%), papillary (15%), chromophobic (5%), and collecting duct (2%). Multiple genes are involved in the molecular pathogenesis of RCC. VHL is a tumor suppressor gene responsible for hereditary (von Hippel-Lindau) and sporadic variants of conventional (clear cell) RCC. In the absence of VHL, hypoxia-inducible factor alpha (HIF-alpha) accumulates, leading to production of several growth factors, including vascular endothelial growth factor and platelet-derived growth factor. An oncogene, MET has been found to be mutant in cases of hereditary papillary renal cancer (HPRC), although the incidence of c-MET mutations is low in sporadic papillary RCC. Once activated, MET mediates a number of biological effects including motility, invasion of extracellular matrix, cellular transformation, prevention of apoptosis and metastasis formation. Mutations in the fumarate hydratase (FH) gene cause hereditary leiomyomatosis and renal cancer syndrome (HLRCC) papillary renal tumors, although the incidence of FH mutations in sporadic tumors is unknown. Loss of functional FH leads to accumulation of fumarate in the cell, triggering inhibition of HPH and preventing targeted pVHL-mediated degradation of HIF-alpha. BHD mutations cause the Birt-Hogg-Dube syndrome and its associated chromophobe, hybrid oncocytic, and conventional (clear cell) RCC. The incidence of BHD mutations in sporadic renal tumors is not known.
Exact source: hsa05211
